Organism: Homo sapiens
Source: GenCC gene-disease validity submissions

Genes (1):
- HNF1B (HNF1 homeobox B): supportive (autosomal dominant, Orphanet) PMID:28566479

Disease: renal dysplasia, unilateral
Identifier: MONDO:0019644
